Partial absence of specific antibody response to protein-conjugated Haemophilus influenzae type b vaccine
Homo sapiens, Human Phenotype Ontology gene annotations

A reduced ability to synthesize postvaccination antibodies against a protein-conjugated Haemophilus influenzae type b (Hib) antigen, as measured by antibody titer determination following vaccination.

Identifier: HP:0410305
Parent terms: is a Decreased specific antibody response to protein-conjugated polysaccharide vaccine

Genes with this phenotype in their diseases (4):
- ALG12 (ALG12 alpha-1,6-mannosyltransferase): ALG12-CDG (ORPHA:79324, occasional)
- RAC2 (Rac family small GTPase 2): immunodeficiency 73b with defective neutrophil chemotaxis and lymphopenia (OMIM:618986, 1/3)
- RNF31 (ring finger protein 31): immunodeficiency 115 with autoinflammation (OMIM:620632, 1/1)
- TOP2B (DNA topoisomerase II beta): B-cell immunodeficiency, distal limb anomalies, and urogenital malformations (OMIM:609296, 3/3)

Genes in whose patients this phenotype was looked for and not seen (1):
- SASH3 (SAM and SH3 domain containing 3): immunodeficiency 102 (OMIM:301082, 0/1)
